Organism: Homo sapiens
Source: ChIP-Atlas target genes
Method: ChIP-seq peaks within 1 kb of the transcription start site, averaged over public experiments; at most 1,000 genes are listed

Genes ranked by mean peak score (1000):
AHCY, DHX8, GPRC5B, EID2B, SNRPE, COMTD1, TLCD1, FSIP2, TMCC2, LINGO1, NFKBIL1, ATP6V1G2, TRAPPC3, ANKRD36B, AHCYL1, EPHB3, ATG16L1, FES, MRO, NFAM1, ANKRD36C, RFX7, CNEP1R1, ANKRD36, KIRREL1,
RET, EFNB1, STAM2, MAPKAPK3, PRIM2, PIGV, GRM4, HAO2, SPATA20, ITGB5, RRP9, PARP3, CCR7, SLC30A5, APOB, PARL, MED23, KAT5, STK17A, PAFAH2, PCDH1, ATP5MC2, DUSP13B, HOXC5, OR2L13,
ZBTB20, NME1-NME2, NME1, AP4E1, ARTN, GRIK4, B9D1, CSMD3, SEMA3B, PPM1J, ASNSD1, ASDURF, TIMM22, EPB41L4B, MLF2, NKAIN2, DLG3, PPARD, DIP2B, OMA1, DAB1, GSE1, ARRDC2, TTC39A, VEGFA,
EFNB2, LPIN3, CHD1L, CATSPERG, MAP4K5, ATL1, SLC2A4, DLX2, PPIB, ZNF185, GNAI2, UPK2, NES, DACT3, NCBP2L, AOC2, UBE2Q1, MRPL38, VTA1, NMBR, MRPL39, KCTD14, CST9, CPNE5, ALKBH2,
SLC12A9, PRICKLE4, FRS3, BASP1, RGPD8, RGPD5, NOB1, NFILZ, SNX18, SIK2, RBM17, COL1A2, XXYLT1, CDC20B, RND3, WRAP53, TP53, UBA1, METTL5, LSM11, TPM1, STYK1, PTK6, SLC36A1, MAN2C1,
GATAD1, ACBD4, FAM184A, STAG1, EPHB1, LRRC71, YARS2, COXFA4L3, AKAP12, KCNH1, PLXNB3, CD8A, TAFA2, CPED1, SLC14A2, NRTN, FBXL19, DAPK2, SPART, TCTN3, EPC1, FEM1A, TMTC2, ZNF20, STUM,
TMEM170A, TLCD3B, SF3A2, PLEKHJ1, PDGFRA, HSD17B14, HNRNPUL1, POU2F2, CCDC124, KATNBL1, CNNM2, OXCT1, FAAP20, STAT6, DOP1A, EPHB6, HOXB5, TNFRSF21, C20orf203, FAM220A, ZBBX, VPS36, NPR2, NOL11, HINT3,
NOG, CC2D2A, FBXO34, TSLIG3C, RIMKLB, SCAF11, RAD51D, RAD52, RPRM, FMNL3, IRGM, FGF18, PRND, ASB6, SELENOM, RPEL1, CIMIP5, PPP6R2, CEACAM1, TAF1C, CARMIL2, HNRNPH1, CEMIP, GINS4, AADAT,
MTERF1, ABR, HSD3B7, PDIA6, PDZD9, BCL2L1, ASCL5, CLUL1, ANKRD39, ARPC3, DPP8, DDX18, NPR1, NDUFA6, RPL10A, RAMP1, RAB27A, TAP2, OXTR, SPG11, RND2, PDRG1, PRPF4, CDC26, EPHA4,
RNF224, ATAD2B, PLCB1, IGSF10, C19orf12, TSSC4, RHOC, POLQ, SCN3A, CEP135, NDST3, ALG10B, RRS1, MAML2, ERMN, RNF150, SARS2, MRPS12, POMK, CA11, SCAND1, SCGB2A1, MARCHF7, FGF8, FABP6,
SH3RF3, ATMIN, NSG2, XKR9, LACTB2, TIPE2, IL17RD, CDH12, ABCA3, CFAP276, ASF1B, IFT46, PPIP5K1, POLR3B, RCC1, ADCK5, ERLIN2, LOXHD1, ZC3H10, EIF3F, RBM4B, DPYSL3, ISCU, ZNF786, SPOCK1,
IFT38, THBS1, UTP3, ATN1, EIF4E3, TM7SF3, EFHD1, BDH2, SLC9A7, ZNF843, RAB5IF, SSBP1, SLC24A1, INTS14, DTX4, CEBPD, PSMD6, KDM3B, MYO7A, FDXACB1, CFAP68, TPH2, COL1A1, MAPK14, C12orf57,
DENR, ZCCHC4, LRRC37A3, RBIS, NCEH1, MC5R, C3orf49, GASK1B, SHOC1, SUDS3, SF3A3, GET1, CSNK1G1, SLC60A2, ZNF219, COL23A1, SDCBP2, SYS1, DSCAML1, NEDD4L, RAB13, ASMTL, LIX1, AGRN, SGPL1,
TMEM82, RARS1, SCN1A, CALB2, TXNRD1, ALG10, PCDHGA10, WDR38, SNAPC5, ELMO1, TDRD7, SIRT4, HAPLN3, MOK, C1QBP, AGO2, MED4, ANKRD6, GRAMD1C, AHCYL2, GLIPR1L1, ZNF778, RGMA, CIB2, NRG1,
SMIM29, ADPRS, MND1, NUTM1, NOP10, PRSS48, TNK2, RGS9, KCNIP2, OLFML3, RGPD6, SNX10, DHRS13, ZSWIM7, TRPC4, TOR2A, MGAT5B, A2ML1, FNTB, ZNF354A, COIL, SLC25A1, STIM1, ZPBP, PNMA6E,
CILK1, IRF9, ANKRD18A, SCNN1G, CILP, POLR3E, NLGN1, TMEM95, DST, TCAF2, PRAC2, C1R, MEGF10, VSTM2B, SLC16A3, CD300LG, PDE5A, SCAI, WNT2B, RNF7, LMTK2, CYREN, ARHGEF17, CDKL4, MTA3,
ARMC12, TAGAP, DDAH2, REPS1, POLR2J2, MYLIP, MEGF8, DTWD2, FXYD3, SUOX, LGI4, MAPK1IP1L, CCDC85A, SCARA5, CNPY1, GRM8, MUC1, TMPRSS7, SEC31B, GNAS, CFAP77, TCEA2, PINK1, INKA2, DDX20,
FUCA1, EEF1AKMT4-ECE2, EEF1AKMT4, ALG3, ACSS2, STK32B, UCHL3, COMMD6, TMEM106C, NUDT15, BMP1, BNIP1, INSL6, CTHRC1, C15orf40, GRPR, KPTN, PITPNM1, WDR18, CLU, PPHLN1, FITM2, CEP70, INKA1, KMT2B,
PDS5B, SLC25A51, MOB3B, PPP2CB, GFM1, PPP1R3B, MYOF, APOA5, DHX16, NPY1R, AIPL1, DNM2, SENP3, FCHO2, SPEF2, PCNP, ELF3, CCDC144A, PSMC3IP, R3HCC1, MED13, ESR2, ADGRL2, SGK1, CDC42EP2,
PLEKHG2, PHLPP1, ABT1, PRDM8, MAP3K5, DCTN1, CPVL, ELF5, PARM1, ITGA4, IL1RAPL2, RNF43, TOR1AIP2, HAS2, KCND2, AGFG1, PRPF18, CDK5RAP3, IFI16, FXN, GAD1, FAF2, LRRD1, TTC31, CCDC142,
TAS1R1, NOL9, CCDC175, SMIM8, AARS2, CDC73, HIC1, MYL5, ATP5ME, ARL8B, WNT9A, PMPCB, HEY1, DNMT3A, ZNF3, SCRN2, CARMIL1, SLC26A5, ZNHIT2, NEK5, FBXO16, PRICKLE1, RUSC1, ARL6IP1, LARGE1,
ATP2C1, GH1, CASKIN2, SH3GL1, DHRS4, MGRN1, RERG, CLDN1, NEK1, ANKRD31, CEP120, TSEN54, CASP8, KMO, TMC7, ALAD, DNAH7, PCDHA13, LY6G5C, TCF7L1, MUCL1, FMO4, LRP5L, SCN2A, TNNI2,
SCGB1C2, GDPD1, UBE2L6, BUB1B-PAK6, BCO2, LINC02907, TRAPPC5, MICB, LRP10, CREB3L2, FGF13, B4GALT4, FIGLA, PUM2, EIF1B, NDUFAF6, ADRA2A, TOX4, RAB2B, DIAPH1, SNX17, EIF2B4, IL12A, ARK2N, ZNF212,
RHOT2, MATN2, CCDC149, PLK3, APBA1, B3GAT2, RRP1, BPTF, RHOF, MED11, USP2, EIF3C, CDC37, INTS7, DTL, PSMD3, SLC25A5, RPL5, RUFY4, PIGC, DUSP11, ELN, TIMM44, DYRK4, RPL27,
MATCAP2, NAE1, SUFU, RWDD3, MCM10, ACTR1A, NBPF19, NBPF14, TPK1, DSEL, DECR1, CAMK2D, GMIP, CXorf58, TRAM1, NR6A1, GORASP2, STK10, TMBIM6, STOML1, CREM, SLC35B1, GLIPR1L2, GDF5, LIMK2,
CFAP54, TRIB1, IDE, ADAMTS17, KIFC1, EIF2S1, CRBN, ATP6V1D, TFEB, SH3GL3, PDE2A, PCDHB13, RPGR, DNAAF2, GPN3, FAM216A, FKBP7, HBQ1, MCIDAS, AGO1, NRXN2, MORC4, SRCIN1, ZSCAN31, PRRC2C,
SHROOM1, TBC1D4, PCDHAC1, ANKRD2, KIF1B, MTMR6, HROB, KCNIP3, HERC5, PCBD2, SLC37A4, NTRK1, POM121L2, ADRM1, TFAM, BMF, NBPF10, ATP6V0D1, EIF3G, TBX6, TPR, ODR4, CLTB, RPL26L1, SLC38A9,
SELL, PRSS35, CRKL, RPS29, EIF2S3, SAXO1, RRAGA, TPD52L1, CALHM5, SOCS3, KRTAP5-5, RASD1, BCL6B, CDIPT, TTC19, CRYM, MRPL17, OSBP2, SULF2, HAX1, RPS15, ZNF25, SRGAP1, INSRR, FGF7,
ASNS, UBFD1, EARS2, FRG1, ACHE, THBS3, BICD2, AP5B1, ANXA2R, MYCN, MAFB, ANKRD53, SMCO4, PTDSS2, PTPRE, DMKN, C1orf115, STAG2, RPP14, HTD2, ALG13, OPN5, VPS13C, SDK1, SNRPD1,
NHEJ1, PXDNL, AVPR1A, SMIM5, ZNF268, RIPOR3, TFE3, CD274, GIMD1, MICA, MAFA, ZNF593, KLHDC8B, LYSMD3, HTR1A, CES3, ZNF554, EXOG, SEMA3D, PLXNA2, ALDH3A1, C1orf232, SPTB, RELT, HOXC10,
RPL26, VPS13D, CSPP1, ATP10B, LMO1, STPG1, NIPAL3, TP53I3, RPL36A-HNRNPH2, RPL36A, BTK, NBN, KCNT1, NFKB2, UQCC2, DENND4B, AP5S1, TINF2, SUGCT, MPLKIP, DPEP2, TMEM200A, SAMD3, ZNF425, ZNF398,
MREG, NUDT4B, RBBP5, SACK1D, CBLL1, NECAP2, SYCE3, PINX1, CA2, MTF1, ELMOD2, MTMR4, COG2, DEPTOR, ODAD1, ZNF865, DDX47, EPPIN-WFDC6, EPPIN, CDON, ZZZ3, SLC14A1, MB, TSPAN18, TBC1D21,
TMEM179B, CCDC177, CLPB, ARL4A, RPL32, TRPC4AP, FBRS, CATSPERZ, USO1, MAP2, TGM2, NECAB2, STXBP3, RAC3, GSTP1, MISO1, PRKAB2, CAMLG, KLHL32, LRRC59, QPCTL, LPCAT4, C1RL, ADRA2B, CDH24,
FBXO17, TAFA5, RGMB, PVRIG, PSMC4, FAM133B, CCNB3, ZNF341, TRABD2B, ATG101, NABP2, NSUN4, NPAT, ATM, RBM45, SCGB1C1, NAPA, ZGRF1, LARP7, PCOTH, MIPEP, FLVCR2, NOL7, ALDH7A1, PIGO,
CTSO, CHCT1, POP7, GPR160, COX14, PSMD11, CDAN1, TTLL4, BECN1, SPRYD7, PMP22, LOC101928764, MYLK4, PPRC1, PPIL4, ENDOG, KCNA2, WASF1, RAP2C, PGCKA1, MAPK8IP3, TSFM, RPS3A, NDUFAB1, VPS37D,
DNAJC22, SRP9, GOSR1, HAUS7, TTC5, CEP85, COL27A1, POLR2C, DLK2, ALDH1A2, CDH23, TCF7L2, WDR70, KLHL30, ATP1B3, XTBD1, CHRNE, SH3KBP1, NECTIN1, RPLP0, TMEM260, FAM167B, PCDHB10, ZNF594, TMEM272,
GABRA5, POLR1F, TRMO, MC3R, TGIF1, CUL5, ABHD14B, SLC9A4, SPR, VPS18, ATP7A, TSHR, SVIL, ATP5MJ, TYW3, CRYZ, ADPGK, HOXA3, TOMM22, IGSF11, SEMA6B, CACNB3, NUDT3, RBM19, ZNF638,
TSC22D1, DUSP23, LOX, NDUFAF4, SECISBP2, PIK3CA, LONP1, OTUD3, TUBA1B, DNPH1, PDK2, SLC18B1, LANCL3, MIS18BP1, CT45A10, NR2C1, KLC2, LRIG2, DHX34, FAM241B, ABHD14A-ACY1, ABHD14A, MED20, BYSL, PXN,
GOT2, PFDN4, COPZ1, SEMA5B, DAGLA, IPO9, GTF2H2C_2, HES3, GLRA2, MBTPS2, GTF2H2C, GRIN2A, ARG2, ABCB10, RPL39L, CATSPERD, YTHDF2, CCDC88C, HNRNPDL, ENOPH1, METAP1, SIX5, LRRC37B, PRKAB1, TTL,
SH2B1, MAP2K7, SAAL1, PLAC8, LRRN3, UNC45A, SCAP, PRPF6, TEX55, CDKN2B, ALG5, RTL9, NUDT17, FAM156A, RAB8A, H2AZ1, AAAS, PSMD1, LGR6, SBNO1, TMPO, FCHSD2, ATP8B3, FREM2, IQGAP2

Factor: HAP1 (huntingtin associated protein 1)
